Gene set: NCI-H250
Species: Homo sapiens
Database: Harmonizome dataset GDSC Cell Line Gene Expression Profiles
Description: disease: carcinoma; classic small cell lung cancer (lung primary) (Cell Line Ontology, CLO_0008078)
Set type: cell line
Association: gene-cell line associations by differential expression of gene across cell lines
Measurement: gene expression by microarray

High expression (228):
EIF2B3, KCNJ10, IQCH, KDM4A, CACNA1E, CNOT1, PRDX1, SOD1, PCGF3, CAVIN2, PDE8B, KITLG, CILK1, ADCY7, ENTPD3, GJB1, SLC6A9, CHL1, SLC9A2, CTLA4, TOE1, RANBP2, B3GALT2, BRD7, EMC8,
LAMA2, EFCC1, MAP2K1, MINAR1, COX4I1, EIF4EBP1, TNKS, CXCL14, SNAPC3, SMYD2, PFN2, VSNL1, IK, SOX14, DNAH9, MATN3, LIPC, SMS, SELE, MTHFD2, PREB, FGF3, UTP6, RERE, ERI3,
PSMD7, GTF2A2, GDAP2, MORC1, RAB6A, NR2E3, EIPR1, TMPRSS15, ODAM, AKR1A1, MBTPS1, FRAS1, SNTB1, RBP1, STK38L, DCSTAMP, HUNK, TTLL7, PHGDH, CPA2, CEP112, ADRA2C, GABRA3, WDR3, UCK2,
DPH2, MTMR2, WASHC3, TARS1, DPYSL3, F13A1, TRIM52, POFUT1, SH3BP4, PAFAH1B2, GOT2, TTC9, SLC25A4, PAH, GALNT10, PTPRO, MLYCD, SPAM1, CA6, MLEC, TPD52L1, TRPM3, PENK, CDR2, PTPRE,
ZMPSTE24, FGFR1, CHGB, DKK2, TBCCD1, WIF1, CNTN1, ASF1A, OAZ2, UNC93A, GABARAPL2, PHKB, EID1, RCN1, CES1, RASL11B, TSPAN5, MMACHC, IL23A, SEZ6L, CELA2B, GPR50, SUMO1, HDAC3, RLF,
MAGEA11, SLC1A2, GCNT1, NDUFS5, S100A3, SNX19, OR7E47P, SOX2, GSTA4, GPRC5B, YBX1, NDUFAF1, TMEM50B, ATP5ME, NRXN3, AVIL, UMOD, MYL10, LINC00869, PELI1, CTPS2, LSM1, TAF1, IQCK, SEC63,
MYH7B, PLEKHB1, SLC8A1, DEFA6, IL3, MSRB2, DPY19L1P1, UBA5, DYNC1LI2, RAB11FIP3, COA4, RACK1, PPIE, MRPL3, LAMC1, SAT1, SEC14L5, FAHD2A, ACAA2, NUDT4, ME1, DHODH, EIF2B4, REG1A, PTX3,
SLC6A7, INSL5, PIPOX, GTF3C3, UROD, CADPS, GAK, RIPPLY3, DIPK1A, CPNE3, HARS1, FAIM, PSMD11, FOXN1, RNFT2, PTH2R, DYNC1I1, NSUN3, PGGT1B, ADGRV1, EIF3J, AATF, ASPSCR1, PLPBP, OXT,
ARTN, CFTR, PAPSS1, OR7E156P, SEC22B, SLC1A5, LSM7, NPY6RP, SCAF4, FRY, TUBB2B, UTRN, SLIT3, ECD, RAB11A, CTNNA1, CSTF3, NCBP2, FBLN2, MYCL, VCP, GRM8, RPS8, CCR4, DDX52,
CD46, RORA, PCYOX1

Low expression (165):
FDXR, CITED2, CSNK1A1, PTPN1, FOSL2, GMPPB, NXT1, OSBPL3, POLE2, CEP135, PPP4R2, PIM1, ACTR5, IFNA6, IER5, NAB1, DUSP5, SLC8B1, MIA2, RAD54L, CDC25B, NUP214, TK1, TOP3A, PRR13,
MCM5, JUND, OGFR, DGKZ, COPE, FKBP8, TMLHE, MICALL1, AEN, RALBP1, CDC7, FBXL8, NRGN, SMC2, ZNF133, SNX5, USP48, AP5Z1, MPO, GINS1, UBOX5, GATAD2A, ADAMTS6, MRPS6, TRPC1,
UBA52, BAIAP2, PDGFRL, ZFYVE9, PMEL, ELF4, DNAI4, NBL1, E2F8, WDR62, CLCF1, TAX1BP3, ERBB2, TSSK2, SNRPB2, TUBA1B, EDEM1, PLAUR, TYRO3, UGCG, MICB, ZDHHC14, SLC5A3, EFNB3, PTTG3P,
TGFB3, SETD3, STX16, NT5M, CEP250, NDUFA13, ELMO2, PAPSS2, PTP4A2, KHDRBS2, MMP1, MAPK7, RCN3, RGS19, ENTPD6, TRAF5, ZNF395, ZFP36L2, TEAD3, PACS1, FANCI, CDKN1A, TSPAN4, GPD1L, KRT12,
CXCL1, CTSA, CCN3, FOSL1, SEH1L, UNC93B1, SEMA3A, NLRP1, MYBL2, IL22, SHCBP1, IGF1R, ZNF132, CMPK1, CDH10, PPAN, NFKBIE, AURKA, NTAN1, MED22, RARA, PIEZO2, OCM, SPATA2, WEE1,
DERA, RNF114, BRCA1, F9, KIF1C, DDB2, NAA80, DBF4, ESS2, CCHCR1, IQGAP1, SH3BGRL3, BCL10, MARCHF6, RBMS2, ABR, PIDD1, VPS37A, IL26, TUBB, MRFAP1L1, TRAF3, HMGN2, PRKCD, ATP2B4,
OCA2, ZMAT5, CYP26B1, PIP, CDCA4, NAV3, LAMP1, PSMG2, FAM86C1P, ARMC6, CRIP2, POSTN, LPIN2, CDK16, WDR13
